X-linked deafness 4
Mus musculus, Rat Genome Database disease ontology annotations

An X-linked nonsyndromic deafness characterized by progressive hearing loss with postlingual onset and earlier onset in males compared to females that has material basis in mutation in the SMPX gene on chromosome Xp22.12.

Identifier: DOID:0111735
Synonyms: Deafness, Nonsyndromic Sensorineural Progressive 6; DFN6; DFNX4; HEARING LOSS, X-LINKED 4; progressive X-linked deafness 6
Parent terms: is a X-linked nonsyndromic deafness
Evidence codes: IAGP association of genotype and phenotype; ISO sequence orthology

Genes annotated directly (1):
- Smpx (small muscle protein, X-linked): IAGP from MouseDO; ISO from CTD; ISO from OMIM; 1 more
